RID(WBbt:0003938)
Caenorhabditis elegans, WormEnrichr library Anatomic Associations WormBase 2018

Set type: genes associated with an anatomical structure

Genes (30):
snf-11, kal-1, inx-7, exp-1, mod-1, nkat-1, ins-7, ins-5, srab-4, flp-2, unc-47, acr-16, pdf-1, goa-1, ncr-1, unc-30, zig-5, dop-2, pdf-2, magi-1, lim-4, dop-6, unc-3, unc-53, ceh-10,
mir-48, riok-1, acr-15, ser-2, dmsr-1
